Organism: Mus musculus
Source: Mouse Genome Informatics, Mammalian Phenotype annotations of single-gene genotypes

Genes whose perturbation gives this phenotype (96):
- Apela (apelin receptor early endogenous ligand): Apela<tm1.2Brre>/Apela<tm1.2Brre> PMID:28663440
- Ascl2 (achaete-scute family bHLH transcription factor 2): Ascl2<tm1Alj>/Ascl2<tm1Alj> PMID:8090202
- Atp11a (ATPase, class VI, type 11A): Atp11a<tm1a(KOMP)Wtsi>/Atp11a<tm1a(KOMP)Wtsi> PMID:29539633
- Baiap2 (brain-specific angiogenesis inhibitor 1-associated protein 2): Baiap2<Gt(XG757)Byg>/Baiap2<Gt(XG757)Byg> PMID:28067313
- Birc6 (baculoviral IAP repeat-containing 6): Birc6<tm1Sjen>/Birc6<tm1Sjen> PMID:15485903
- Braf (B-Raf proto-oncogene, serine/threonine kinase): Braf<tm1.1Sva>/Braf<tm1.1Sva> PMID:16432225
- Ccdc8 (coiled-coil domain containing 8): Ccdc8<tm1.2Yxi>/Ccdc8<tm1.2Yxi> PMID:31343991
- Ccn1 (cellular communication network factor 1): Ccn1<tm1Lfl>/Ccn1<tm1Lfl> PMID:12446788
- Cdh1 (cadherin 1): Cdh1<tm1.1Mpst>/Cdh1<tm1.1Mpst> PMID:20652949
- Cert1 (ceramide transporter 1): Cert1<tm1a(KOMP)Wtsi>/Cert1<tm1a(KOMP)Wtsi> PMID:29539633
- Cfap53 (cilia and flagella associated protein 53): Cfap53<em1(IMPC)Wtsi>/Cfap53<em1(IMPC)Wtsi> PMID:29539633
- Chtop (chromatin target of PRMT1): Chtop<tm1a(EUCOMM)Wtsi>/Chtop<tm1a(EUCOMM)Wtsi> PMID:29539633
- Cirsr (corepressor of RBPJ and splicing regulator): Cir1<tm3a(KOMP)Wtsi>/Cir1<tm3a(KOMP)Wtsi> PMID:29539633
- Cited1 (Cbp/p300-interacting transactivator with Glu/Asp-rich carboxy-terminal domain 1): Cited1<tm1Dunw>/Y PMID:14673158; Cited1<tm1Dunw>/Cited1<+> PMID:14673158
- Colgalt1 (collagen beta(1-O)galactosyltransferase 1): Colgalt1<tm1.1Gpt>/Colgalt1<tm1.1Gpt> PMID:31759980
- Ctbp2 (C-terminal binding protein 2): Ctbp2<Gt(ROSA61)Sor>/Ctbp2<Gt(ROSA61)Sor> PMID:12101226
- Cxadr (coxsackie virus and adenovirus receptor): Cxadr<tm1Dvst>/Cxadr<tm1Dvst> PMID:16079292
- Ddx3x (DEAD box helicase 3, X-linked): Ddx3x<tm1.2Lyou>/Ddx3x<+> PMID:27179789
- Dlc1 (deleted in liver cancer 1): Dlc1<tm1Lec>/Dlc1<tm1Lec> PMID:15710412; Dlc1<Gt(XE082)Byg>/Dlc1<Gt(XE082)Byg> PMID:20199662
- Dlk1 (delta like non-canonical Notch ligand 1): Dlk1<tm1.2Jvs>/Dlk1<+> PMID:23059197
- Dlx3 (distal-less homeobox 3): Dlx3<tm1Mso>/Dlx3<tm1Mso> PMID:9874789
- Dph3 (diphthamine biosynthesis 3): Dph3<tm1Lepp>/Dph3<tm1Lepp> PMID:16648478
- Elavl1 (ELAV like RNA binding protein 1): Elavl1<tm1.2Dkon>/Elavl1<tm1.2Dkon> PMID:19307312
- Erg (ETS transcription factor): Erg<tm2Poet>/Erg<tm2Poet> PMID:22932696
- Ern1 (endoplasmic reticulum to nucleus signalling 1): Ern1<tm1Tiw>/Ern1<tm1Tiw> PMID:19805353
- Etv2 (ets variant 2): Etv2<tm1Dlim>/Etv2<tm1Dlim> PMID:18462699
- Exoc3l2 (exocyst complex component 3-like 2): Exoc3l2<tm1b(KOMP)Wtsi>/Exoc3l2<tm1b(KOMP)Wtsi> PMID:29539633
- Fbxl12 (F-box and leucine-rich repeat protein 12): Fbxl12<tm1Kei>/Fbxl12<tm1Kei> PMID:26124079
- Fbxw8 (F-box and WD-40 domain protein 8): Fbxw8<tm1Kei>/Fbxw8<tm1Kei> PMID:16880526
- Fosl1 (fos-like antigen 1): Fosl1<tm1Wag>/Fosl1<tm1Wag> PMID:11044407
- Fryl (FRY like transcription coactivator): Fryl<tm1b(KOMP)Wtsi>/Fryl<tm1b(KOMP)Wtsi> PMID:29539633
- Fzd5 (frizzled class receptor 5): Fzd5<tm1Mmt>/Fzd5<tm1Mmt> PMID:11092808
- Fzr1 (fizzy and cell division cycle 20 related 1): Fzr1<Gt(3003)Tgen>/Fzr1<Gt(3003)Tgen> PMID:20530197
- Gcm1 (glial cells missing homolog 1): Gcm1<tm1Jcc>/Gcm1<+> PMID:22275534
- Ggnbp2 (gametogenetin binding protein 2): Ggnbp2<Gt(IST12476F10)Tigm>/Ggnbp2<Gt(IST12476F10)Tigm> PMID:26764350
- Gjb2 (gap junction protein, beta 2): Gjb2<tm1Kwi>/Gjb2<tm1Kwi> PMID:9508777
- H13 (histocompatibility 13): H13<tm1b(KOMP)Wtsi>/H13<tm1b(KOMP)Wtsi> PMID:29539633
- Hgf (hepatocyte growth factor): Hgf<tm1Kita>/Hgf<tm1Kita> PMID:7854453
- Hoxa13 (homeobox A13): Hoxa13<tm1.1Mrc>/Hoxa13<tm1.1Mrc> PMID:18483557
- Hus1 (HUS1 checkpoint clamp component): Hus1<tm1Led>/Hus1<tm1Led> PMID:10921903
- Il10 (interleukin 10): Il10<tm1Cgn>/Il10<tm1Cgn> PMID:12842419
- Itgb1 (integrin beta 1 (fibronectin receptor beta)): Itgb1<tm2Son>/Itgb1<tm2Son> PMID:12620989
- Itgb8 (integrin beta 8): Itgb8<tm1Lfr>/Itgb8<tm1Lfr> PMID:12050137
- Kifbp (kinesin family binding protein): Kifbp<tm1a(KOMP)Wtsi>/Kifbp<tm1a(KOMP)Wtsi> PMID:29539633
- Lama5 (laminin, alpha 5): Lama5<tm1Jhm>/Lama5<tm1Jhm> PMID:9852162
- Llgl2 (LLGL2 scribble cell polarity complex component): Llgl2<Gt(XS0846)Wtsi>/Llgl2<Gt(XS0846)Wtsi> PMID:21606200
- Map2k1 (mitogen-activated protein kinase kinase 1): Map2k1<Gt(ROSABetageo)J2Chrn>/Map2k1<Gt(ROSABetageo)J2Chrn> PMID:10209122
- Map3k3 (mitogen-activated protein kinase kinase kinase 3): Map3k3<tm1Bisu>/Map3k3<tm1Bisu> PMID:10700190
- Mapk1 (mitogen-activated protein kinase 1): Mapk1<tm1Moga>/Mapk1<tm1Moga> PMID:14622137
- Mapk14 (mitogen-activated protein kinase 14): Mapk14<tm1Mka>/Mapk14<tm1Mka> PMID:10943842; Mapk14<tm1Mms>/Mapk14<tm1Mms> PMID:10973481; Mapk14<tm1Nbr>/Mapk14<tm1Nbr> PMID:10949032
- Mapk7 (mitogen-activated protein kinase 7): Mapk7<tm1Wnt>/Mapk7<tm1Wnt> PMID:12221099; Mapk7<tm1Jsca>/Mapk7<tm1Jsca> PMID:14675480
- Med1 (mediator complex subunit 1): Med1<tm1Jkr>/Med1<tm1Jkr> PMID:10747854
- Med24 (mediator complex subunit 24): Med24<tm1Rgr>/Med24<tm1Rgr> PMID:12093747
- Myh9 (myosin, heavy polypeptide 9, non-muscle): Myh9<tm2(GFP/MYH10)Rsad>/Myh9<tm2(GFP/MYH10)Rsad> PMID:20679233; Myh9<tm3(GFP/MYH9/MYH10)Rsad>/Myh9<tm3(GFP/MYH9/MYH10)Rsad> PMID:20679233; Myh9<tm4(GFP/MYH10/MYH9)Rsad>/Myh9<tm4(GFP/MYH10/MYH9)Rsad> PMID:20679233
- Ncoa6 (nuclear receptor coactivator 6): Ncoa6<tm1Pera>/Ncoa6<tm1Pera> PMID:12556486; Ncoa6<tm1.1Jkr>/Ncoa6<tm1.1Jkr> PMID:12446700
- Nek9 (NIMA (never in mitosis gene a)-related expressed kinase 9): Nek9<tm1a(EUCOMM)Wtsi>/Nek9<tm1a(EUCOMM)Wtsi> PMID:29539633
- Numb (NUMB endocytic adaptor protein): Numb<tm1.1Zili>/Numb<tm1.1Zili> PMID:11412999
- Ovol2 (ovo like zinc finger 2): Ovol2<tm1Sito>/Ovol2<tm1Sito> PMID:17573777
- Palb2 (partner and localizer of BRCA2): Palb2<tm1.2Dli>/Palb2<tm1.2Dli> PMID:23657012
- Pdgfb (platelet derived growth factor subunit B): Pdgfb<tm1Cbet>/Pdgfb<tm1Cbet> PMID:10419690
- Pdgfrb (platelet derived growth factor receptor, beta polypeptide): Pdgfrb<tm1Sor>/Pdgfrb<tm1Sor> PMID:10419690
- Pkd2 (polycystin 2, transient receptor potential cation channel): Pkd2<tm2Som>/Pkd2<tm2Som> PMID:16301212
- Pnpla6 (patatin-like phospholipase domain containing 6): Pnpla6<tm1Mos>/Pnpla6<tm1Mos> PMID:14749382
- Pparg (peroxisome proliferator activated receptor gamma): Pparg<tm1Rev>/Pparg<tm1Rev> PMID:10549290; Pparg<tm1Tka>/Pparg<tm1Tka> PMID:10549291
- Psph (phosphoserine phosphatase): Psph<tm1a(EUCOMM)Hmgu>/Psph<tm1a(EUCOMM)Hmgu> PMID:29539633
- Raf1 (Raf1 proto-oncogene, serine/threonine kinase): Raf1<tm1Bacc>/Raf1<tm1Bacc> PMID:11296228; Raf1<tm1Zim>/Raf1<tm1Zim> PMID:9767153
- Rbpj (recombination signal binding protein for immunoglobulin kappa J region): Rbpj<tm1Kyo>/Rbpj<tm1Kyo> PMID:15466160
- Rgcc (regulator of cell cycle): Rgcc<tm1(KOMP)Wtsi>/Rgcc<tm1(KOMP)Wtsi> PMID:23695833
- Rictor (RPTOR independent companion of MTOR, complex 2): Rictor<tm1.2Mgn>/Rictor<tm1.2Mgn> PMID:16962829; Rictor<tm1.3Mgn>/Rictor<tm1.3Mgn> PMID:16962829; Rictor<tm1.2Mgn>/Rictor<tm1.3Mgn> PMID:16962829
- Rpgrip1l (Rpgrip1-like): Rpgrip1l<tm1a(EUCOMM)Wtsi>/Rpgrip1l<tm1a(EUCOMM)Wtsi> PMID:29539633
- Rspo3 (R-spondin 3): Rspo3<tm1Okam>/Rspo3<tm1Okam> PMID:16963017
- Sav1 (salvador family WW domain containing 1): Sav1<tm1Dlim>/Sav1<tm1Dlim> PMID:18369314
- Sdc4 (syndecan 4): Sdc4<tm1Tmu>/Sdc4<tm1Tmu> PMID:11084653
- Senp1 (SUMO1/sentrin specific peptidase 1): Senp1<m1Mku>/Senp1<m1Mku> PMID:15923632
- Setd2 (SET domain containing 2): Setd2<tm1Zhch>/Setd2<tm1Zhch> PMID:20133625
- Setd5 (SET domain containing 5): Setd5<tm1.1Mgn>/Setd5<tm1.1Mgn> PMID:27864380
- Slk (STE20-like kinase): Slk<Gt(BC0415)Wtsi>/Slk<Gt(BC0415)Wtsi> PMID:24868594
- Snx13 (sorting nexin 13): Snx13<tm1.1Frq>/Snx13<tm1.1Frq> PMID:17077144
- Socs3 (suppressor of cytokine signaling 3): Socs3<tm1Wsa>/Socs3<tm1Wsa> PMID:11481489
- Spint1 (serine protease inhibitor, Kunitz type 1): Spint1<Gt(OST380474)Lex>/Spint1<Gt(OST380474)Lex> PMID:17174946
- Ss18 (SS18, subunit of BAF chromatin remodeling complex): Ss18<tm1Adg>/Ss18<tm1Adg> PMID:16926188
- Ssr2 (signal sequence receptor, beta): Ssr2<tm1b(EUCOMM)Wtsi>/Ssr2<tm1b(EUCOMM)Wtsi> PMID:29539633
- Ssr3 (signal sequence receptor, gamma): Ssr3<tm1Ryn>/Ssr3<tm1Ryn> PMID:21246656
- Stk11 (serine/threonine kinase 11): Stk11<tm1Tpm>/Stk11<tm1Tpm> PMID:11509733; Stk11<tm2.1Tpm>/Stk11<tm2.1Tpm> PMID:11509733
- Syde1 (synapse defective 1, Rho GTPase, homolog 1 (C. elegans)): Syde1<tm1.1Hwch>/Syde1<tm1.1Hwch> PMID:27917469
- Synb (syncytin b): Synb<tm1.2Ics>/Synb<tm1.2Ics> PMID:22032925
- Tal1 (T cell acute lymphocytic leukemia 1): Tal1<tm1Sho>/Tal1<tm1Sho> PMID:7830794
- Tjp1 (tight junction protein 1): Tjp1<tm1Sats>/Tjp1<tm1Sats> PMID:18353970
- Traf2 (TNF receptor-associated factor 2): Traf2<tm1a(EUCOMM)Wtsi>/Traf2<tm1a(EUCOMM)Wtsi> PMID:29539633
- Ube2l3 (ubiquitin-conjugating enzyme E2L 3): Ube2l3<m1Hrb>/Ube2l3<m1Hrb> PMID:8901595
- Ubp1 (upstream binding protein 1): Ubp1<tm1Jmc>/Ubp1<tm1Jmc> PMID:15282311
- Ubr4 (ubiquitin protein ligase E3 component n-recognin 4): Ubr4<tm1.1Nkt>/Ubr4<tm1.1Nkt> PMID:23824717
- Usp22 (ubiquitin specific peptidase 22): Usp22<Gt(RRS377)Byg>/Usp22<Gt(RRS377)Byg> PMID:30718289
- Vhl (von Hippel-Lindau tumor suppressor): Vhl<tm1Wml>/Vhl<tm1Wml> PMID:9256442
- Wasf2 (WASP family, member 2): Wasf2<tm1Tta>/Wasf2<tm1Tta> PMID:12879075
- Wnk1 (WNK lysine deficient protein kinase 1): Wnk1<Gt(OST38262)Lex>/Wnk1<Gt(OST38262)Lex> PMID:19644017

Phenotype: abnormal placental labyrinth vasculature morphology
any structural anomaly of blood vessels of the layer of the placenta where embryonic and maternal blood exchange nutrients and waste products
Identifier: MP:0008803
Parent terms: is a abnormal placenta labyrinth morphology; is a abnormal placenta vasculature
